Organism: Candida albicans SC5314
Source: Candida Genome Database phenotype annotations

Genes whose perturbation gives this phenotype (6):
- CAG1 (guanine nucleotide-binding protein subunit alpha): null, homozygous diploid, classical genetics PMID:18658257
- CPH1 (homeodomain family transcription factor): null, homozygous diploid, classical genetics PMID:12453219; null, homozygous diploid, classical genetics PMID:12453220
- CST5 (Cst5p): null, homozygous diploid, classical genetics, repressed - without doxycyclin, in response to alpha pheromo PMID:21221248
- HST7 (mitogen-activated protein kinase kinase): null, homozygous diploid, classical genetics PMID:12453219; null, homozygous diploid, classical genetics PMID:12453220
- STE2 (alpha-factor pheromone receptor): null, homozygous diploid, classical genetics, deletion of IC3 loop and tail has null phenotype with respect to shmooing, mating PMID:19170873
- WOR1 (transcription factor WOR1): null, homozygous diploid, classical genetics, human beta-defensin 2, homozygous wor1/wor1 null, MTLa/MTLa strain PMID:19555456

Phenotype: mating response: absent
The interaction between organisms leading to mating.
